Schinzel Giedion syndrome
Homo sapiens, Enrichr library Rare Diseases AutoRIF ARCHS4 Predictions

Set type: genes associated with a disease
Resource: https://amp.pharm.mssm.edu/geneshot/

Genes (200):
INCENP, MKI67, SNRNP200, HNRNPU, BAG6, CNOT3, SPTAN1, SREBF2, NSD1, CAD, SFPQ, CPSF1, MCM3AP, ZFP91, ATN1, CALR, HIRA, PRRC2B, CAPRIN1, CIZ1, SPTBN1, TAF15, KMT2D, TASOR2, LENG8,
DDX42, EEF2, SYMPK, RCC2, RAD23B, FAM168B, RAI1, LDB1, INTS1, ZC3H7B, MED12, MDC1, KHSRP, PRR12, AKT1, ZNF592, VARS1, ARHGEF2, BLTP2, ANKRD52, PLCG1, U2AF2, PRPF19, MPRIP, FBXL19,
ARHGAP35, SUGP2, TRIP12, SMARCD1, HDGF, PPP6R1, KDM5C, ATXN1L, PRPF8, CIC, HNRNPL, MTCL2, KMT2B, EIF4G1, GATAD2A, AP2B1, GPR107, ILF3, HDAC7, CREBBP, SMC1A, GANAB, URB1, SKI, YLPM1,
DVL3, DDX17, POM121C, PRRC2A, TRAPPC10, RP11-958N24.1, GTF2I, PRKDC, IPO7, AFF4, RNF169, DYNC1H1, TCF20, EP400, HCFC1, TNRC18, DDB1, LMNB1, NPLOC4, NDST1, DIAPH1, WNK1, NUMA1, HNRNPUL2, MYH9,
INPPL1, AP3D1, WASH5P, CHD4, PCNX3, KDM2A, SEC16A, CPSF7, EP300, TRRAP, SMG1, CABIN1, GTF3C1, LRRC59, DIDO1, LMNB2, CRAMP1, HUWE1, HNRNPA3, POLR2A, SETD1A, UPF1, KIFC1, USP24, NUP210,
HNRNPUL1, ACTN4, NUFIP2, SUPT6H, CHERP, PKD1P1, NR2C2, FAM120A, TRIM28, PHRF1, CDC42BPB, SF1, UBTF, BAZ2A, MTOR, TAOK2, ZNF609, DHX38, REXO1, SMPD4, NCOR2, PTBP1, HTT, SYNGAP1, ABCC1,
SP1, NOP9, HERC2, GBF1, SRRM2, HECTD4, PIP5K1A, MAZ, STRN4, SEC61A1, CKAP5, MACF1, ZNF664, ERF, DNM2, RPTOR, PIEZO1, ARID1A, SRCAP, GNB1, NSD2, SMG5, SBF1, HDLBP, FLNA,
CHD3, EIF3B, SSRP1, NUP153, MED13L, PBX2, POM121, CNOT1, ATXN2L, KDM3B, MTA1, BRD2, NUP205, FUS, UBP1, UBR4, ACIN1, ESYT2, SUPT5H, LARP1, GCN1, CCAR2, ZDHHC5, KPNB1, BAHCC1
